Organism: Homo sapiens
Source: GTRD 20.06 (part 9 of 13)
Method: at least one ChIP-seq meta-cluster of the factor in the promoter, -1000 to +100 bp from the transcription start site

Bound genes, continued:
LINC01348, LINC01350, LINC01353, LINC01354, LINC01356, LINC01359, LINC01363, LINC01366, LINC01376, LINC01392, LINC01393, LINC01396, LINC01398, LINC01399, LINC01409, LINC01410, LINC01411, LINC01413, LINC01414, LINC01419, LINC01426, LINC01429, LINC01431, LINC01433, LINC01436,
LINC01443, LINC01444, LINC01445, LINC01446, LINC01448, LINC01451, LINC01455, LINC01460, LINC01465, LINC01470, LINC01471, LINC01474, LINC01479, LINC01480, LINC01482, LINC01483, LINC01484, LINC01485, LINC01494, LINC01495, LINC01497, LINC01499, LINC01502, LINC01503, LINC01504,
LINC01506, LINC01508, LINC01511, LINC01513, LINC01514, LINC01520, LINC01523, LINC01526, LINC01531, LINC01535, LINC01537, LINC01547, LINC01549, LINC01550, LINC01551, LINC01554, LINC01555, LINC01558, LINC01559, LINC01562, LINC01563, LINC01564, LINC01565, LINC01567, LINC01569,
LINC01572, LINC01581, LINC01585, LINC01586, LINC01587, LINC01591, LINC01592, LINC01600, LINC01602, LINC01603, LINC01605, LINC01606, LINC01607, LINC01609, LINC01611, LINC01619, LINC01623, LINC01625, LINC01629, LINC01630, LINC01635, LINC01637, LINC01638, LINC01639, LINC01643,
LINC01654, LINC01656, LINC01664, LINC01668, LINC01671, LINC01679, LINC01680, LINC01684, LINC01686, LINC01690, LINC01694, LINC01695, LINC01697, LINC01703, LINC01704, LINC01707, LINC01708, LINC01711, LINC01716, LINC01728, LINC01730, LINC01736, LINC01737, LINC01738, LINC01739,
LINC01742, LINC01745, LINC01748, LINC01750, LINC01758, LINC01762, LINC01767, LINC01770, LINC01775, LINC01776, LINC01777, LINC01778, LINC01779, LINC01780, LINC01781, LINC01783, LINC01787, LINC01800, LINC01805, LINC01806, LINC01812, LINC01815, LINC01816, LINC01817, LINC01823,
LINC01825, LINC01826, LINC01827, LINC01829, LINC01833, LINC01837, LINC01843, LINC01844, LINC01845, LINC01846, LINC01849, LINC01852, LINC01858, LINC01861, LINC01864, LINC01870, LINC01872, LINC01875, LINC01876, LINC01877, LINC01884, LINC01885, LINC01886, LINC01888, LINC01890,
LINC01891, LINC01893, LINC01895, LINC01902, LINC01907, LINC01910, LINC01913, LINC01914, LINC01915, LINC01919, LINC01920, LINC01922, LINC01923, LINC01925, LINC01926, LINC01929, LINC01931, LINC01933, LINC01943, LINC01944, LINC01946, LINC01950, LINC01954, LINC01956, LINC01960,
LINC01961, LINC01962, LINC01963, LINC01964, LINC01968, LINC01970, LINC01972, LINC01973, LINC01978, LINC01979, LINC01980, LINC01985, LINC01987, LINC01988, LINC01990, LINC01992, LINC01993, LINC01998, LINC01999, LINC02002, LINC02003, LINC02009, LINC02011, LINC02014, LINC02015,
LINC02018, LINC02024, LINC02026, LINC02028, LINC02029, LINC02032, LINC02039, LINC02040, LINC02043, LINC02044, LINC02048, LINC02052, LINC02055, LINC02056, LINC02057, LINC02059, LINC02066, LINC02068, LINC02069, LINC02072, LINC02076, LINC02078, LINC02083, LINC02090, LINC02093,
LINC02098, LINC02099, LINC02101, LINC02102, LINC02104, LINC02112, LINC02115, LINC02118, LINC02122, LINC02123, LINC02124, LINC02125, LINC02126, LINC02128, LINC02130, LINC02131, LINC02135, LINC02138, LINC02139, LINC02140, LINC02142, LINC02154, LINC02159, LINC02165, LINC02166,
LINC02168, LINC02169, LINC02171, LINC02172, LINC02174, LINC02175, LINC02179, LINC02181, LINC02188, LINC02192, LINC02193, LINC02199, LINC02200, LINC02202, LINC02205, LINC02209, LINC02210, LINC02210-CRHR1, LINC02212, LINC02213, LINC02217, LINC02218, LINC02223, LINC02225, LINC02226,
LINC02231, LINC02236, LINC02239, LINC02240, LINC02241, LINC02242, LINC02243, LINC02245, LINC02248, LINC02253, LINC02256, LINC02257, LINC02259, LINC02261, LINC02264, LINC02265, LINC02268, LINC02271, LINC02273, LINC02274, LINC02275, LINC02276, LINC02280, LINC02281, LINC02285,
LINC02288, LINC02289, LINC02292, LINC02293, LINC02299, LINC02303, LINC02309, LINC02310, LINC02317, LINC02321, LINC02323, LINC02324, LINC02325, LINC02328, LINC02331, LINC02338, LINC02343, LINC02348, LINC02351, LINC02352, LINC02355, LINC02356, LINC02361, LINC02363, LINC02366,
LINC02367, LINC02371, LINC02372, LINC02377, LINC02380, LINC02381, LINC02383, LINC02386, LINC02387, LINC02389, LINC02391, LINC02392, LINC02393, LINC02395, LINC02401, LINC02403, LINC02404, LINC02408, LINC02410, LINC02412, LINC02418, LINC02420, LINC02426, LINC02432, LINC02434,
LINC02443, LINC02449, LINC02453, LINC02454, LINC02458, LINC02461, LINC02464, LINC02470, LINC02471, LINC02473, LINC02475, LINC02480, LINC02481, LINC02482, LINC02487, LINC02506, LINC02507, LINC02509, LINC02511, LINC02516, LINC02517, LINC02518, LINC02522, LINC02525, LINC02527,
LINC02530, LINC02532, LINC02534, LINC02535, LINC02539, LINC02541, LINC02542, LINC02547, LINC02550, LINC02552, LINC02561, LINC02563, LINC02569, LINC02572, LINC02577, LINC02579, LINC02582, LINC02583, LINC02587, LINC02590, LINC02593, LINC02594, LINC02596, LINC02608, LINC02609,
LINC02610, LINC02611, LINC02613, LINC02614, LINC02615, LINC02617, LINC02620, LINC02622, LINC02623, LINC02633, LINC02642, LINC02643, LINC02644, LINC02648, LINC02652, LINC02654, LINC02658, LINC02659, LINC02662, LINC02669, LINC02671, LINC02674, LINC02681, LINC02683, LINC02684,
LINC02688, LINC02691, LINC02693, LINC02706, LINC02709, LINC02711, LINC02712, LINC02716, LINC02719, LINC02722, LINC02723, LINC02724, LINC02725, LINC02728, LINC02730, LINC02731, LINC02733, LINC02734, LINC02735, LINC02739, LINC02741, LINC02742, LINC02743, LINC02747, LINC02749,
LINC02751, LINC02753, LINC02754, LINC02755, LINC02756, LINC02757, LINC02761, LINC02762, LINC02763, LINC02764, LINC02766, LINC02772, LINC02774, LINC02777, LINC02783, LINC02784, LINC02790, LINC02798, LINC02800, LINC02803, LINC02815, LINC02817, LINC02823, LINC02831, LINC02843,
LINC02845, LINC02846, LINC02848, LINC02851, LINC02862, LINC02863, LINC02864, LINC02868, LINC02870, LINC02872, LINC02873, LINC02875, LINC02880, LINC02882, LINC02889, LINC02891, LINC02893, LINC02897, LINC02898, LINC02900, LINC02901, LINC02902, LINC02906, LINC02908, LINC02909,
LINC02912, LINC02914, LINC02915, LINC02925, LINC02931, LINC02936, LINC02941, LINC02944, LINC02945, LINC02947, LINC02950, LINC02951, LINC02953, LINC02955, LINC02957, LINC02958, LINC02961, LINC02963, LINC02965, LINC02971, LINC02980, LINC02981, LINC02982, LINC02983, LINC02984,
LINC02985, LINC02987, LINC02991, LINC02997, LINC03002, LINC03007, LINC03008, LINC03009, LINC03011, LINC03013, LINC03014, LINC03015, LINC03016, LINC03017, LINC03018, LINC03019, LINC03021, LINC03023, LINC03025, LINC03033, LINC03034, LINC03036, LINC03040, LINC03041, LINC03042,
LINC03043, LINC03046, LINC03048, LINC03050, LINC03051, LINC03052, LINC03053, LINC03057, LINC03062, LINC03064, LINC03065, LINC03066, LINC03070, LINC03078, LINC03095, LINC03099, LINC03100, LINC03107, LINC03111, LINC03122, LINC03125, LINC03126, LINC03133, LINC03135, LINC03140,
LINC03143, LINC03146, LINC03227, LINC03234, LINC03235, LINC03236, LINGO1, LINGO1-AS1, LINGO1-AS2, LINS1, LIPA, LIPC, LIPC-AS1, LIPE, LIPG, LIPH, LIPM, LIPT1, LIPT2, LIPT2-AS1, LITAF, LITAFD, LITATS1, LIX1, LIX1L,
LIX1L-AS1, LKAAEAR1, LL0XNC01-250H12.3, LL22NC01-81G9.3, LL22NC03-13G6.2, LLGL1, LLGL2, LLPH, LLPH-DT, LMAN1, LMAN1L, LMAN2, LMAN2L, LMBR1, LMBR1L, LMBRD1, LMBRD2, LMCD1, LMF1, LMF1-AS1, LMF2, LMLN, LMNA, LMNB1, LMNB1-DT,
LMNB2, LMNTD1, LMNTD2, LMNTD2-AS1, LMO1, LMO2, LMO3, LMO4, LMO7, LMO7-AS1, LMOD1, LMOD3, LMTK1, LMTK2, LMTK3, LMX1A, LMX1B, LMX1B-DT, LNC-LBCS, LNC-RHL1, LNCARSR, LNCATV, LNCBRM, LNCEGFL7OS, LNCMB1,
LNCMB2, LNCOC1, LNCOG, LNCTAM34A, LNP1, LNPEP, LNPK, LNX1, LNX1-AS2, LNX2, LOC100128052, LOC100128059, LOC100128079, LOC100128093, LOC100128293, LOC100128334, LOC100128362, LOC100128655, LOC100128770, LOC100128993, LOC100129344, LOC100129434, LOC100129554, LOC100129573, LOC100129589,
LOC100129607, LOC100129844, LOC100129923, LOC100130268, LOC100130357, LOC100130587, LOC100130612, LOC100130748, LOC100130801, LOC100131041, LOC100131425, LOC100131496, LOC100131939, LOC100132659, LOC100132834, LOC100132977, LOC100133225, LOC100133252, LOC100271832, LOC100286962, LOC100287148, LOC100287290, LOC100287355, LOC100287539, LOC100287808,
LOC100288001, LOC100288416, LOC100288484, LOC100288637, LOC100289091, LOC100289230, LOC100289479, LOC100418885, LOC100419046, LOC100419073, LOC100419293, LOC100419318, LOC100419513, LOC100419685, LOC100419700, LOC100419712, LOC100419859, LOC100419928, LOC100419977, LOC100420053, LOC100420066, LOC100420096, LOC100420122, LOC100420214, LOC100420247,
LOC100420347, LOC100420385, LOC100420386, LOC100420423, LOC100420534, LOC100420647, LOC100420658, LOC100420680, LOC100420683, LOC100420775, LOC100420879, LOC100420981, LOC100421093, LOC100421116, LOC100421142, LOC100421173, LOC100421257, LOC100421259, LOC100421336, LOC100421347, LOC100421386, LOC100421465, LOC100421468, LOC100421513, LOC100421611,
LOC100421622, LOC100421646, LOC100421775, LOC100421868, LOC100422106, LOC100422287, LOC100422300, LOC100422382, LOC100422399, LOC100422418, LOC100422497, LOC100422548, LOC100422564, LOC100505774, LOC100505782, LOC100505942, LOC100505985, LOC100506224, LOC100506235, LOC100506271, LOC100506405, LOC100506444, LOC100506474, LOC100507053, LOC100507250,
LOC100507336, LOC100507562, LOC100533631, LOC100533667, LOC100533852, LOC100631243, LOC100652758, LOC100652967, LOC100996437, LOC100996660, LOC101060000, LOC101060067, LOC101060199, LOC101926907, LOC101926908, LOC101926948, LOC101926956, LOC101926964, LOC101927018, LOC101927143, LOC101927164, LOC101927237, LOC101927253, LOC101927259, LOC101927269,
LOC101927344, LOC101927375, LOC101927377, LOC101927410, LOC101927413, LOC101927450, LOC101927468, LOC101927495, LOC101927557, LOC101927572, LOC101927575, LOC101927588, LOC101927608, LOC101927609, LOC101927661, LOC101927687, LOC101927702, LOC101927708, LOC101927727, LOC101927769, LOC101927793, LOC101927822, LOC101927839, LOC101927845, LOC101927847,
LOC101927879, LOC101927896, LOC101927914, LOC101927993, LOC101928008, LOC101928009, LOC101928053, LOC101928087, LOC101928093, LOC101928107, LOC101928188, LOC101928201, LOC101928253, LOC101928266, LOC101928295, LOC101928335, LOC101928389, LOC101928392, LOC101928401, LOC101928450, LOC101928475, LOC101928495, LOC101928499, LOC101928516, LOC101928525,
LOC101928596, LOC101928618, LOC101928628, LOC101928708, LOC101928782, LOC101928796, LOC101928855, LOC101928881, LOC101928893, LOC101928894, LOC101928924, LOC101928937, LOC101928965, LOC101928994, LOC101929021, LOC101929104, LOC101929106, LOC101929130, LOC101929227, LOC101929268, LOC101929269, LOC101929270, LOC101929297, LOC101929308, LOC101929372,
LOC101929408, LOC101929457, LOC101929460, LOC101929470, LOC101929488, LOC101929494, LOC101929536, LOC101929538, LOC101929566, LOC101929609, LOC101929657, LOC101929662, LOC101929698, LOC101929718, LOC101930028, LOC101930041, LOC101930276, LOC102467226, LOC102546299, LOC102606466, LOC102723305, LOC102723324, LOC102723341, LOC102723536, LOC102723544,
LOC102723670, LOC102723690, LOC102723701, LOC102723834, LOC102723838, LOC102723878, LOC102723896, LOC102723971, LOC102724023, LOC102724087, LOC102724135, LOC102724159, LOC102724323, LOC102724434, LOC102724446, LOC102724452, LOC102724479, LOC102724511, LOC102724551, LOC102724624, LOC102724700, LOC102724849, LOC102724877, LOC104613533, LOC105274304,
LOC105369147, LOC105369167, LOC105369187, LOC105369306, LOC105369329, LOC105369515, LOC105369558, LOC105369595, LOC105369728, LOC105369885, LOC105369908, LOC105369911, LOC105370024, LOC105370047, LOC105370061, LOC105370103, LOC105370109, LOC105370169, LOC105370185, LOC105370455, LOC105370489, LOC105370532, LOC105370645, LOC105370654, LOC105370670,
LOC105370764, LOC105370769, LOC105370777, LOC105370791, LOC105370792, LOC105370802, LOC105370906, LOC105370921, LOC105370941, LOC105370947, LOC105370954, LOC105370969, LOC105371006, LOC105371046, LOC105371062, LOC105371079, LOC105371083, LOC105371129, LOC105371240, LOC105371279, LOC105371296, LOC105371430, LOC105371508, LOC105371574, LOC105371597,
LOC105371734, LOC105371735, LOC105371757, LOC105371762, LOC105371773, LOC105371789, LOC105371824, LOC105371856, LOC105371899, LOC105371956, LOC105372035, LOC105372061, LOC105372126, LOC105372143, LOC105372165, LOC105372253, LOC105372295, LOC105372321, LOC105372424, LOC105372430, LOC105372435, LOC105372480, LOC105372558, LOC105372703, LOC105372705,
LOC105372710, LOC105372725, LOC105372738, LOC105372753, LOC105372832, LOC105372969, LOC105372988, LOC105372990, LOC105373346, LOC105373352, LOC105373418, LOC105373496, LOC105373643, LOC105373757, LOC105373888, LOC105373953, LOC105373974, LOC105374042, LOC105374088, LOC105374114, LOC105374171, LOC105374235, LOC105374308, LOC105374328, LOC105374428,
LOC105374593, LOC105374645, LOC105374655, LOC105374768, LOC105374769, LOC105374780, LOC105374796, LOC105374901, LOC105374943, LOC105374971, LOC105375050, LOC105375070, LOC105375166, LOC105375303, LOC105375448, LOC105375483, LOC105375484, LOC105375610, LOC105375614, LOC105375623, LOC105375635, LOC105375743, LOC105375781, LOC105375826, LOC105375875,
LOC105375878, LOC105375888, LOC105375903, LOC105375924, LOC105375971, LOC105375977, LOC105375992, LOC105376060, LOC105376070, LOC105376219, LOC105376292, LOC105376314, LOC105376350, LOC105376429, LOC105376588, LOC105376713, LOC105376805, LOC105376892, LOC105376944, LOC105377043, LOC105377134, LOC105377155, LOC105377198, LOC105377203, LOC105377205,
LOC105377261, LOC105377329, LOC105377489, LOC105377603, LOC105377730, LOC105377797, LOC105377858, LOC105378044, LOC105378066, LOC105378242, LOC105378289, LOC105378305, LOC105378333, LOC105378482, LOC105378798, LOC105378933, LOC105379100, LOC105379109, LOC105379224, LOC105379311, LOC105379327, LOC107983981, LOC107984010, LOC107984098, LOC107984195,
LOC107984377, LOC107984399, LOC107984574, LOC107984643, LOC107984827, LOC107984851, LOC107984918, LOC107984948, LOC107985020, LOC107985028, LOC107985433, LOC107985532, LOC107985535, LOC107985579, LOC107985688, LOC107985792, LOC107986163, LOC107986277, LOC107986281, LOC107986337, LOC107986448, LOC107986453, LOC107986494, LOC107986768, LOC107986822,
LOC107986837, LOC107986951, LOC112268032, LOC112268136, LOC112268198, LOC112268270, LOC112268411, LOC115308161, LOC117779438, LOC122455340, LOC122526780, LOC124900175, LOC124900179, LOC124900192, LOC124900193, LOC124900198, LOC124900209, LOC124900212, LOC124900217, LOC124900219, LOC124900228, LOC124900229, LOC124900235, LOC124900237, LOC124900238,
LOC124900239, LOC124900242, LOC124900243, LOC124900246, LOC124900247, LOC124900256, LOC124900267, LOC124900268, LOC124900270, LOC124900275, LOC124900285, LOC124900291, LOC124900294, LOC124900296, LOC124900297, LOC124900298, LOC124900305, LOC124900306, LOC124900311, LOC124900316, LOC124900322, LOC124900339, LOC124900346, LOC124900361, LOC124900372,
LOC124900375, LOC124900378, LOC124900393, LOC124900398, LOC124900399, LOC124900402, LOC124900406, LOC124900409, LOC124900410, LOC124900414, LOC124900421, LOC124900425, LOC124900426, LOC124900428, LOC124900430, LOC124900431, LOC124900432, LOC124900433, LOC124900439, LOC124900440, LOC124900442, LOC124900447, LOC124900448, LOC124900449, LOC124900452,
LOC124900455, LOC124900460, LOC124900464, LOC124900469, LOC124900471, LOC124900473, LOC124900476, LOC124900481, LOC124900490, LOC124900500, LOC124900516, LOC124900521, LOC124900522, LOC124900530, LOC124900532, LOC124900533, LOC124900536, LOC124900537, LOC124900542, LOC124900551, LOC124900553, LOC124900557, LOC124900558, LOC124900559, LOC124900561,
LOC124900562, LOC124900563, LOC124900632, LOC124900637, LOC124900638, LOC124900775, LOC124900824, LOC124900883, LOC124900886, LOC124901020, LOC124901122, LOC124901165, LOC124901168, LOC124901186, LOC124901355, LOC124901405, LOC124901409, LOC124901449, LOC124901507, LOC124901508, LOC124901582, LOC124901612, LOC124901619, LOC124901827, LOC124901861,
LOC124901990, LOC124902013, LOC124902045, LOC124902062, LOC124902076, LOC124902079, LOC124902101, LOC124902108, LOC124902178, LOC124902280, LOC124902333, LOC124902453, LOC124902477, LOC124902571, LOC124902596, LOC124902623, LOC124902629, LOC124902694, LOC124902709, LOC124902727, LOC124902752, LOC124902769, LOC124902815, LOC124902824, LOC124902828,
LOC124902847, LOC124902860, LOC124902888, LOC124902923, LOC124902940, LOC124903026, LOC124903031, LOC124903037, LOC124903074, LOC124903101, LOC124903254, LOC124903372, LOC124903387, LOC124903398, LOC124903418, LOC124903420, LOC124903422, LOC124903523, LOC124903567, LOC124903587, LOC124903629, LOC124903667, LOC124903670, LOC124903750, LOC124903852,
LOC124903931, LOC124903956, LOC124904039, LOC124904048, LOC124904072, LOC124904137, LOC124904153, LOC124904154, LOC124904242, LOC124904403, LOC124904411, LOC124904434, LOC124904441, LOC124904478, LOC124904522, LOC124904542, LOC124904544, LOC124904546, LOC124904553, LOC124904613, LOC124904631, LOC124904634, LOC124904640, LOC124904642, LOC124904671,
LOC124904686, LOC124904687, LOC124904695, LOC124904701, LOC124904710, LOC124904769, LOC124904795, LOC124904802, LOC124904863, LOC124904882, LOC124904890, LOC124904917, LOC124904965, LOC124904974, LOC124904986, LOC124905013, LOC124905040, LOC124905065, LOC124905067, LOC124905068, LOC124905092, LOC124905119, LOC124905134, LOC124905170, LOC124905176,
LOC124905258, LOC124905349, LOC124905716, LOC124906002, LOC124906013, LOC124906140, LOC124906141, LOC124906144, LOC124906146, LOC124906209, LOC124906343, LOC124906345, LOC124906346, LOC124906348, LOC124906377, LOC124906379, LOC124906380, LOC124906382, LOC124906551, LOC124906712, LOC124906892, LOC124907725, LOC124907760, LOC124907878, LOC124907880,
LOC124907890, LOC124907978, LOC124908058, LOC124908064, LOC124909376, LOC124909383, LOC124909401, LOC124909425, LOC124909446, LOC127814295, LOC153910, LOC154449, LOC158434, LOC196469, LOC283299, LOC283683, LOC284788, LOC284798, LOC285804, LOC317727, LOC375196, LOC388282, LOC389199, LOC389602, LOC390332,
LOC391713, LOC400622, LOC400627, LOC401442, LOC402229, LOC403312, LOC441179, LOC442497, LOC613206, LOC642361, LOC645482, LOC645967, LOC646012, LOC646548, LOC646665, LOC729532, LOC729654, LOC729732, LOC729998, LOC730098, LOC730338, LOC730668, LOC780529, LOC93429, LOC93463,
LOH12CR2, LOLI1, LONP1, LONP2, LONRF1, LONRF2P1, LONRF3, LOX, LOXHD1, LOXL1, LOXL1-AS1, LOXL2, LOXL2-AS1, LOXL3, LOXL4, LPAR1, LPAR2, LPAR3, LPAR4, LPAR5, LPAR6, LPCAT1, LPCAT2, LPCAT3, LPCAT4,
LPGAT1, LPGAT1-AS1, LPIN1, LPIN2, LPIN3, LPO, LPP, LPP-AS2, LPXN, LRAT, LRATD1, LRATD2, LRBA, LRBA-AS1, LRCH1, LRCH3, LRCH4, LRCOL1, LRFN2, LRFN3, LRFN4, LRFN5, LRG1, LRGUK, LRIF1,
LRIG1, LRIG2, LRIG2-DT, LRIG3, LRIG3-DT, LRIT1, LRIT2, LRMDA, LRP1, LRP1-AS, LRP10, LRP11, LRP11-AS1, LRP12, LRP1B, LRP2, LRP2BP, LRP2BP-AS1, LRP3, LRP4, LRP4-AS1, LRP5, LRP5L, LRP6, LRP8,
LRPAP1, LRPPRC, LRR1, LRRC1, LRRC10B, LRRC14, LRRC14B, LRRC15, LRRC17, LRRC2, LRRC2-AS1, LRRC20, LRRC23, LRRC24, LRRC25, LRRC26, LRRC27, LRRC28, LRRC3, LRRC3-DT, LRRC31, LRRC32, LRRC32-AS1, LRRC34, LRRC36,
LRRC37A11P, LRRC37A15P, LRRC37A16P, LRRC37A17P, LRRC37A3, LRRC37A5P, LRRC37A6P, LRRC37A7P, LRRC37B, LRRC38, LRRC3B, LRRC3C, LRRC4, LRRC40, LRRC41, LRRC42, LRRC43, LRRC45, LRRC46, LRRC47, LRRC49, LRRC4B, LRRC4C, LRRC51, LRRC52,
LRRC52-AS1, LRRC53, LRRC56, LRRC57, LRRC58, LRRC59, LRRC61, LRRC63, LRRC69, LRRC7, LRRC70, LRRC71, LRRC72, LRRC73, LRRC74A, LRRC74B, LRRC75A, LRRC75B, LRRC77P, LRRC78P, LRRC8A, LRRC8B, LRRC8C, LRRC8C-DT, LRRC8D,
LRRC8E, LRRC9, LRRCC1, LRRD1, LRRFIP1, LRRFIP2, LRRIQ1, LRRIQ3, LRRIQ4, LRRK1, LRRK2, LRRN1, LRRN2, LRRN3, LRRN4, LRRN4CL, LRRTM1, LRRTM2, LRRTM3, LRRTM4, LRRTM4-AS1, LRSAM1, LRTM1, LRTM2, LRWD1,
LSAMP, LSG1, LSM1, LSM10, LSM11, LSM12, LSM14A, LSM14B, LSM1P2, LSM2, LSM3, LSM4, LSM5, LSM6, LSM7, LSM8, LSMEM1, LSP1, LSP1P4, LSR, LSS, LST1, LTA, LTA4H, LTAP1,
LTB, LTB4R, LTB4R2, LTBP1, LTBP2, LTBP3, LTBP4, LTBR, LTC4S, LTF, LTK, LTN1, LTO1, LTO1P1, LTV1, LUADT1, LUARIS, LUC7L, LUC7L2, LUC7L3, LUCAT1, LUM, LURAP1, LURAP1L, LURAP1L-AS1,
LUZP1, LUZP2, LUZP4P1, LVRN, LXN, LY6D, LY6E, LY6G5C, LY6G6D, LY6H, LY6K, LY6S-AS1, LY75, LY75-CD302, LY86, LY86-AS1, LY9, LY96, LYAR, LYG2, LYL1, LYLDT1, LYN, LYNX1, LYPD1,
LYPD3, LYPD4, LYPD5, LYPD6, LYPD6B, LYPLA1, LYPLA2, LYPLAL1, LYPLAL1-DT, LYRM1, LYRM2, LYRM4, LYRM7, LYRM9, LYSET, LYSMD1, LYSMD2, LYSMD3, LYSMD4, LYST, LYVE1, LYZ, LYZL4, LYZL6, LZIC,
LZTFL1, LZTR1, LZTS1, LZTS1-AS1, LZTS2, LZTS3, M1AP, M6PR, MAB21L2, MAB21L3, MAB21L4, MACC1, MACC1-AS1, MACC1-OT1, MACF1, MACIR, MACO1, MACROD1, MACROD2, MACROD2-IT1, MACROH2A1, MACROH2A2, MAD1L1, MAD2L1, MAD2L1BP,
MAD2L2, MADCAM1, MADD, MADD-AS1, MAEA, MAEL, MAF, MAF1, MAFA, MAFB, MAFF, MAFG, MAFG-AS1, MAFK, MAFTRR, MAG, MAGEA12, MAGEA4, MAGEA4-AS1, MAGEB1, MAGEC3, MAGED1, MAGED2, MAGEE1, MAGEF1,
MAGEH1, MAGEL2, MAGI1, MAGI1-IT1, MAGI2, MAGI2-AS3, MAGI3, MAGIX, MAGOH, MAGOH-DT, MAGOHB, MAGT1, MAHAC, MAIP1, MAJIN, MAK, MAK16, MAL, MAL2, MALAT1, MALL, MALRD1, MALRD1-AS1, MALSU1, MALT1,
MALT1-AS1, MAMDC2, MAMDC2-AS1, MAMDC4, MAML1, MAML2, MAML3, MAMLD1, MAMSTR, MAN1A1, MAN1A2, MAN1B1, MAN1B1-DT, MAN1C1, MAN2A1, MAN2A2, MAN2B1, MAN2B2, MAN2C1, MANBA, MANBAL, MANCR, MANEA, MANEA-DT, MANEAL,
MANEALP1, MANF, MANSC1, MANSC4, MAOA, MAOB, MAP1A, MAP1B, MAP1LC3A, MAP1LC3B, MAP1LC3B2, MAP1LC3C, MAP1S, MAP2, MAP2K1, MAP2K2, MAP2K3, MAP2K4, MAP2K4P1, MAP2K5, MAP2K5-DT, MAP2K6, MAP2K7, MAP3K1, MAP3K10,
MAP3K11, MAP3K12, MAP3K13, MAP3K14, MAP3K15, MAP3K2, MAP3K2-DT, MAP3K20, MAP3K20-AS1, MAP3K21, MAP3K3, MAP3K4, MAP3K4-AS1, MAP3K5, MAP3K5-AS1, MAP3K6, MAP3K7, MAP3K7CL, MAP3K8, MAP3K9, MAP3K9-DT, MAP4, MAP4K1, MAP4K1-AS1, MAP4K2,
MAP4K3, MAP4K3-DT, MAP4K4, MAP4K5, MAP6, MAP6D1, MAP7, MAP7-AS1, MAP7D1, MAP7D2, MAP7D3, MAP9, MAPDA, MAPK1, MAPK10, MAPK11, MAPK12, MAPK13, MAPK14, MAPK15, MAPK1IP1L, MAPK3, MAPK4, MAPK6, MAPK6-DT,
MAPK7, MAPK8, MAPK8IP1, MAPK8IP2, MAPK8IP3, MAPK8IP3-AS1, MAPK9, MAPK9-DT, MAPKAP1, MAPKAPK2, MAPKAPK3, MAPKAPK5, MAPKAPK5-AS1, MAPKBP1, MAPRE1, MAPRE2, MAPRE3, MAPT, MAPT-IT1, MARCHF1, MARCHF10, MARCHF10-AS1, MARCHF10-DT, MARCHF11, MARCHF2,
MARCHF3, MARCHF4, MARCHF5, MARCHF6, MARCHF6-DT, MARCHF7, MARCHF8, MARCHF9, MARCKS, MARCKSL1, MARF1, MARK1, MARK2, MARK2P19, MARK2P4, MARK2P5, MARK3, MARK4, MARS1, MARS2, MARVELD1, MARVELD2, MARVELD3, MAS1, MASCRNA,
MASP1, MAST1, MAST2, MAST3, MAST4, MASTL, MAT1A, MAT2A, MAT2B, MATCAP1, MATCAP2, MATK, MATN1, MATN1-AS1, MATN2, MATN3, MATN4, MATR3, MAU2, MAVS, MAX, MAX-AS1, MAZ, MB, MB21D2,
MBD1, MBD2, MBD3, MBD3L1, MBD4, MBD5, MBD6, MBIP, MBL1P, MBL2, MBLAC1, MBLAC2, MBNL1, MBNL1-AS1, MBNL2, MBNL3, MBOAT1, MBOAT2, MBOAT4, MBOAT7, MBP, MBTD1, MBTPS1, MBTPS2, MC1R,
MC2R, MC3R, MC4R, MC5R, MCAM, MCAT, MCC, MCCC1, MCCC2, MCCD1P1, MCEE, MCEMP1, MCF2, MCF2L, MCF2L2, MCF2L2P1, MCFD2, MCHR1, MCHR2-AS1, MCIDAS, MCL1, MCM10, MCM2, MCM3, MCM3AP,
MCM3AP-AS1, MCM4, MCM5, MCM6, MCM7, MCM8, MCM8-AS1, MCM9, MCMBP, MCMDC2, MCOLN1, MCOLN2, MCOLN3, MCPH1, MCPH1-DT, MCRIP1, MCRIP2, MCRS1, MCTP1, MCTP2, MCTS1, MCTS2, MCU, MCUB, MCUR1,
MDC1, MDFI, MDFIC, MDFIC2, MDGA1, MDGA2, MDH1, MDH1B, MDH2, MDK, MDM2, MDM4, MDN1, MDP1, MDS2, ME1, ME2, ME3, MEA1, MEAF6, MEAK7, MECOM, MECOM-AS1, MECP2, MECR,
MED1, MED10, MED11, MED12, MED12L, MED13, MED13L, MED14, MED15, MED15P3, MED15P9, MED16, MED17, MED18, MED19, MED20, MED21, MED22, MED23, MED24, MED25, MED26, MED27, MED28, MED28-DT,
MED28P5, MED29, MED30, MED31, MED4, MED6, MED7, MED8, MED9, MEDAG, MEF2A, MEF2C, MEF2C-AS1, MEF2C-AS2, MEF2D, MEFV, MEG3, MEGF10, MEGF11, MEGF6, MEGF8, MEGF9, MEI1, MEIG1, MEIKIN,
MEIOB, MEIOC, MEIS1, MEIS1-AS2, MEIS2, MEIS3, MEIS3P2, MELK, MELTF, MELTF-AS1, MEMO1, MEMO1P4, MEN1, MEOX1, MEOX2, MEPCE, MERTK, MESD, MESDP1, MESP1, MESP2, MEST, MESTIT1, MET, METAP1,
METAP1D, METAP2, Metazoa_SRP, METRN, METRNL, METTL1, METTL13, METTL14, METTL14-DT, METTL15, METTL16, METTL17, METTL18, METTL21A, METTL22, METTL23, METTL24, METTL25, METTL25B, METTL26, METTL27, METTL2A, METTL2B, METTL3, METTL4,
METTL5, METTL5P4, METTL6, METTL8, METTL9, MEX3A, MEX3B, MEX3C, MEX3D, MFAP1, MFAP2, MFAP3, MFAP4, MFAP5, MFF, MFF-DT, MFGE8, MFHAS1, MFN1, MFN2, MFNG, MFRP, MFSD1, MFSD11, MFSD12,
MFSD2A, MFSD2B, MFSD6, MFSD8, MGA, MGAM, MGAM2, MGARP, MGAT1, MGAT2, MGAT3, MGAT4A, MGAT4B, MGAT4C, MGAT4EP, MGAT5, MGAT5B, MGC12916, MGC16275, MGC27382, MGLL, MGME1, MGMT, MGP, MGRN1,
MGST1, MGST2, MGST3, MHENCR, MIA, MIA2, MIA2-AS1, MIA3, MIAT, MIATNB, MIB1, MIB2, MICA, MICAL1, MICAL2, MICAL3, MICALL1, MICALL2, MICB, MICOS10, MICOS10-DT, MICOS13, MICU1, MICU2, MICU3,
MID1, MID1IP1, MID2, MIDEAS, MIDEAS-AS1, MIDN, MIEF1, MIEF2, MIEN1, MIER1, MIER2, MIER3, MIF, MIF4GD, MIF4GD-DT, MIGA1, MIGA2, MIIP, MILIP, MILR1, MIMS1, MIMS2, MIMT1, MINAR1, MINAR2,
MINCR, MINDY1, MINDY2, MINDY2-DT, MINDY3, MINDY4, MINDY4B, MINK1, MINPP1, MIOS, MIOX, MIP, MIPEP, MIPEPP3, MIPOL1, MIR1-1, MIR1-1HG, MIR100HG, MIR101-2, MIR103A1, MIR103B1, MIR106AHG, MIR106B, MIR10B, MIR1179,
MIR1183, MIR1203, MIR1205, MIR1206, MIR1207, MIR1208, MIR1224, MIR1226, MIR1228, MIR1238, MIR124-1HG, MIR124-2, MIR124-2HG, MIR124-3, MIR1243, MIR1244-2, MIR1245B, MIR1249, MIR1250, MIR1251, MIR1252, MIR1255A, MIR1258, MIR125A, MIR125B1,
MIR126, MIR1260B, MIR1265, MIR1266, MIR1269A, MIR1269B, MIR1273C, MIR1276, MIR128-1, MIR1282, MIR1283-2, MIR1284, MIR1286, MIR1288, MIR1289-1, MIR1289-2, MIR129-2, MIR1293, MIR1298, MIR1302-3, MIR1302-4, MIR130A, MIR130AHG, MIR132, MIR1322,
MIR133A1HG, MIR1343, MIR135B, MIR137HG, MIR138-1, MIR138-2, MIR140, MIR141, MIR142HG, MIR145, MIR146B, MIR1470, MIR148A, MIR148B, MIR149, MIR150, MIR152, MIR153-1, MIR1537, MIR1538, MIR154, MIR155HG, MIR15B, MIR16-2, MIR17HG,
MIR181A2HG, MIR181B2, MIR181C, MIR181D, MIR182, MIR185, MIR186, MIR188, MIR190A, MIR190B, MIR191, MIR1915, MIR1915HG, MIR193A, MIR193B, MIR193BHG, MIR194-2HG, MIR196A1, MIR196A2, MIR1976, MIR199A1, MIR199A2, MIR199B, MIR200A, MIR200B,
MIR200C, MIR200CHG, MIR202HG, MIR203A, MIR203B, MIR2052, MIR205HG, MIR208A, MIR210, MIR210HG, MIR211, MIR2113HG, MIR2117HG, MIR212, MIR219A1, MIR219A2HG, MIR219B, MIR222, MIR223HG, MIR2276, MIR22HG, MIR23A, MIR23B, MIR25, MIR26B

Factor: SMARCA4 (SWI/SNF related BAF chromatin remodeling complex subunit ATPase 4)
